Organism: Dictyostelium discoideum
Source: Gene Ontology annotations
Aspect: biological process
Evidence codes: IBA biological aspect of ancestor; IEA electronic annotation

Genes annotated directly (4):
- kynu (L-kynurenine hydrolase): involved in, IEA
- nadsyn1 (NAD+ synthase): involved in, IBA
- haao (3-hydroxyanthranilate 3,4-dioxygenase): involved in, IBA; IEA
- kmo (kynurenine 3-hydroxylase): involved in, IEA

GO term: 'de novo' NAD+ biosynthetic process from L-tryptophan
The chemical reactions and pathways resulting in the formation of nicotinamide adenine dinucleotide (NAD+), beginning with the catabolism of L-tryptophan into the precursor quinolinate. NAD+ is a coenzyme that interconverts with its reduced form, NADH, in many redox and catabolic reactions.
Identifier: GO:0034354
Synonyms: 'de novo' NAD biosynthetic process from L-tryptophan
Parent terms: is a aromatic amino acid metabolic process; is a NAD+ biosynthetic process; is a indole-containing compound metabolic process; is a proteinogenic amino acid metabolic process
